Phenotype: lagging chromosomes during meiosis II
Species: Schizosaccharomyces pombe
Database: PomBase single-locus phenotype annotations
Description: A cellular process phenotype in which homologous chromosomes or sister chromatids do not move towards the spindle poles at the same time during meiosis II, but instead one or more chromosomes remain distant from the spindle pole after the bulk of the DNA has separated. Segregation may stop before completing separation of chromosomes, or may eventually be completed.
Identifier: FYPO:0004394
Synonyms: lagging chromosomes during second meiotic nuclear division
Parent terms: is a lagging meiotic chromosomes; is a abnormal meiotic sister chromatid segregation

Genes whose perturbation gives this phenotype (3):
- csm1 (microtubule-site clamp monopolin complex subunit Csm1/Pcs1): csm1delta (deletion, microscopy) PMID:12689592
- klp6 (kinesin-8 family plus-end directed microtubule motor Klp6): klp6delta (deletion, microscopy) PMID:34346498
- sgo1 (shugoshin Sgo1): sgo1delta (deletion, microscopy) PMID:14972679
